Disease: neonatal jaundice
Species: Drosophila melanogaster
Database: Alliance of Genome Resources disease annotations
Description: A pigmentation disease characterized by a high level of bilirubin in the blood, causing a yellowing of the skin and other tissues of a newborn infant.
Identifier: DOID:2383
Synonyms: icterus gravis neonatorum; neonatal icterus; physiological neonatal jaundice; severe jaundice in neonate; severe jaundice in newborn
Parent terms: is a pigmentation disease; is a Neonatal Hyperbilirubinemia
Child terms with annotated genes: Dubin-Johnson syndrome (7)
Evidence codes: IEA electronic annotation

Associated genes (2):
- Zw (Zwischenferment): implicated via orthology, IEA based on G6PD (Hsa)
- CG7140 (uncharacterized protein): implicated via orthology, IEA based on G6PD (Hsa)

Further genes annotated to more specific terms (7):
- Moe (Moesin)
- MRP (Multidrug-Resistance like Protein 1)
- Oatp33Ea (Organic anion transporting polypeptide 33Ea)
- Oatp58Da (Organic anion transporting polypeptide 58Da)
- Oatp58Db (Organic anion transporting polypeptide 58Db)
- Oatp58Dc (Organic anion transporting polypeptide 58Dc)
- Oatp74D (Organic anion transporting polypeptide 74D)
